Disease: Undifferentiated carcinoma
Species: Homo sapiens
Database: DisGeNET, curated associations
UMLS: C0205698
Class: Neoplastic Process

Associated genes (163):
- TP53: score 0.40; CTD; 2 papers
- BCL2 (BCL2 apoptosis regulator): score 0.34; CTD; 1 papers
- PTEN: score 0.34; CTD; 1 papers
- CSF3: score 0.33; CTD; 1 papers
- EGFR: score 0.32; CTD; 1 papers
- KRAS: score 0.32; CTD; 2 papers
- TSHR (thyroid stimulating hormone receptor): score 0.32; CTD; 1 papers
- TP63: score 0.32; CTD; 1 papers
- BRCA1: score 0.31; CTD; 1 papers
- CDH1: score 0.31; CTD; 3 papers
- FN1: score 0.31; CTD; 1 papers
- PTGS2: score 0.31; CTD; 1 papers
- STAT3: score 0.31; CTD; 1 papers
- CORO1A: score 0.31; CTD; 1 papers
- PADI4: score 0.31; CTD; 1 papers
- ACTB: score 0.30; CTD; 1 papers
- ACTG1: score 0.30; CTD; 1 papers
- ACTN4: score 0.30; CTD; 1 papers
- ADCY5: score 0.30; CTD; 1 papers
- ALCAM: score 0.30; CTD; 1 papers
- ANXA1: score 0.30; CTD; 2 papers
- ANXA4: score 0.30; CTD; 1 papers
- AQP1: score 0.30; CTD; 1 papers
- RHOA (ras homolog family member A): score 0.30; CTD; 1 papers
- ATP7B: score 0.30; CTD; 2 papers
- CCND1 (cyclin D1): score 0.30; CTD; 4 papers
- BCL2L1 (BCL2 like 1): score 0.30; CTD; 1 papers
- CAPZB: score 0.30; CTD; 1 papers
- KYAT1: score 0.30; CTD; 1 papers
- CCNH: score 0.30; CTD; 1 papers
- SCARB1: score 0.30; CTD; 1 papers
- CDC42: score 0.30; CTD; 1 papers
- CDK4: score 0.30; CTD; 2 papers
- CDS1: score 0.30; CTD; 1 papers
- CNN3: score 0.30; CTD; 1 papers
- COL5A1: score 0.30; CTD; 1 papers
- CSF2: score 0.30; CTD; 1 papers
- CSN2: score 0.30; CTD; 2 papers
- CSN3: score 0.30; CTD; 1 papers
- SLC25A10: score 0.30; CTD; 1 papers
- DBI: score 0.30; CTD; 1 papers
- DES: score 0.30; CTD; 1 papers
- DNMT1: score 0.30; CTD; 1 papers
- DNMT3B: score 0.30; CTD; 1 papers
- DUSP6: score 0.30; CTD; 1 papers
- TYMP: score 0.30; CTD; 2 papers
- S1PR1: score 0.30; CTD; 1 papers
- EEF1A1: score 0.30; CTD; 1 papers
- EIF5A: score 0.30; CTD; 1 papers
- ENO1: score 0.30; CTD; 1 papers
- EPHX1: score 0.30; CTD; 1 papers
- ESR1: score 0.30; CTD; 2 papers
- ESR2: score 0.30; CTD; 1 papers
- FABP4 (fatty acid binding protein 4): score 0.30; CTD; 1 papers
- ACSL1 (acyl-CoA synthetase long chain family member 1): score 0.30; CTD; 1 papers
- EFEMP1: score 0.30; CTD; 1 papers
- FHIT: score 0.30; CTD; 1 papers
- GATA3: score 0.30; CTD; 1 papers
- GATM: score 0.30; CTD; 1 papers
- GGT1: score 0.30; CTD; 1 papers
- GNAI2: score 0.30; CTD; 1 papers
- GSS: score 0.30; CTD; 1 papers
- GSTP1: score 0.30; CTD; 1 papers
- GSTT1: score 0.30; CTD; 1 papers
- HBA1: score 0.30; CTD; 1 papers
- HIF1A: score 0.30; CTD; 1 papers
- HNRNPA1: score 0.30; CTD; 1 papers
- HRAS: score 0.30; CTD; 1 papers
- ID3: score 0.30; CTD; 1 papers
- ID4: score 0.30; CTD; 1 papers
- IL6ST: score 0.30; CTD; 1 papers
- INSIG1 (insulin induced gene 1): score 0.30; CTD; 1 papers
- KRT5: score 0.30; CTD; 1 papers
- STMN1: score 0.30; CTD; 1 papers
- LGALS7: score 0.30; CTD; 1 papers
- LPL: score 0.30; CTD; 1 papers
- EPCAM: score 0.30; CTD; 1 papers
- MDH2: score 0.30; CTD; 1 papers
- MET: score 0.30; CTD; 1 papers
- KITLG: score 0.30; CTD; 1 papers
- MGP: score 0.30; CTD; 2 papers
- MIF: score 0.30; CTD; 1 papers
- MT-CO1: score 0.30; CTD; 1 papers
- MYC: score 0.30; CTD; 1 papers
- NDN: score 0.30; CTD; 1 papers
- OXT: score 0.30; CTD; 1 papers
- PEBP1: score 0.30; CTD; 1 papers
- FURIN: score 0.30; CTD; 2 papers
- PDGFA: score 0.30; CTD; 2 papers
- PGAM1: score 0.30; CTD; 1 papers
- PGR: score 0.30; CTD; 1 papers
- ABCB1: score 0.30; CTD; 1 papers
- PHB1: score 0.30; CTD; 1 papers
- PIK3R1: score 0.30; CTD; 1 papers
- PKM: score 0.30; CTD; 1 papers
- PLAUR: score 0.30; CTD; 1 papers
- PPARA: score 0.30; CTD; 1 papers
- PRLR: score 0.30; CTD; 2 papers
- PSMA4: score 0.30; CTD; 1 papers
- PSME1: score 0.30; CTD; 1 papers
- PTBP1: score 0.30; CTD; 1 papers
- PTGS1: score 0.30; CTD; 1 papers
- PTN: score 0.30; CTD; 1 papers
- RAN: score 0.30; CTD; 2 papers
- RASA1 (RAS p21 protein activator 1): score 0.30; CTD; 1 papers
- RASGRF2: score 0.30; CTD; 1 papers
- RB1: score 0.30; CTD; 1 papers
- RBP1: score 0.30; CTD; 1 papers
- RBP4: score 0.30; CTD; 1 papers
- RCN1: score 0.30; CTD; 1 papers
- RPL3 (ribosomal protein L3): score 0.30; CTD; 1 papers
- RPL6 (ribosomal protein L6): score 0.30; CTD; 1 papers
- RPS14: score 0.30; CTD; 1 papers
- S100A6 (S100 calcium binding protein A6): score 0.30; CTD; 1 papers
- SCD: score 0.30; CTD; 2 papers
- SELENOP: score 0.30; CTD; 2 papers
- SRSF2: score 0.30; CTD; 1 papers
- SGK1: score 0.30; CTD; 1 papers
- SLC12A2: score 0.30; CTD; 1 papers
- SNCG: score 0.30; CTD; 1 papers
- SNRPD3: score 0.30; CTD; 1 papers
- SOD2 (superoxide dismutase 2): score 0.30; CTD; 2 papers
- SOX9: score 0.30; CTD; 1 papers
- STAT5A: score 0.30; CTD; 3 papers
- PRDX2: score 0.30; CTD; 1 papers
- TF: score 0.30; CTD; 2 papers
- TGFB1: score 0.30; CTD; 1 papers
- TGFBR2: score 0.30; CTD; 1 papers
- THRSP: score 0.30; CTD; 1 papers
- TKT: score 0.30; CTD; 1 papers
- TLE4 (TLE family member 4, transcriptional corepressor): score 0.30; CTD; 1 papers
- TLR4 (toll like receptor 4): score 0.30; CTD; 1 papers
- TPM3: score 0.30; CTD; 2 papers
- TRPS1: score 0.30; CTD; 1 papers
- UBE2I: score 0.30; CTD; 1 papers
- UCP2 (uncoupling protein 2): score 0.30; CTD; 1 papers
- VHL: score 0.30; CTD; 1 papers
- EZR: score 0.30; CTD; 1 papers
- XDH: score 0.30; CTD; 1 papers
- YWHAZ: score 0.30; CTD; 1 papers
- CASK: score 0.30; CTD; 1 papers
- VAMP8: score 0.30; CTD; 1 papers
- URI1: score 0.30; CTD; 1 papers
- LIN7A: score 0.30; CTD; 1 papers
- TSC22D1: score 0.30; CTD; 1 papers
- MPZL1: score 0.30; CTD; 1 papers
- TP53I3: score 0.30; CTD; 1 papers
- GDA: score 0.30; CTD; 1 papers
- MRC2: score 0.30; CTD; 1 papers
- BASP1: score 0.30; CTD; 1 papers
- MERTK: score 0.30; CTD; 1 papers
- SPINT2: score 0.30; CTD; 1 papers
- PLK2: score 0.30; CTD; 1 papers
- LY96 (lymphocyte antigen 96): score 0.30; CTD; 1 papers
- NSMF: score 0.30; CTD; 1 papers
- G0S2: score 0.30; CTD; 1 papers
- ANGPTL4: score 0.30; CTD; 1 papers
- LSR: score 0.30; CTD; 2 papers
- ACKR3: score 0.30; CTD; 1 papers
- KRT71: score 0.30; CTD; 1 papers
- TMEM37: score 0.30; CTD; 1 papers
- TUBB2B: score 0.30; CTD; 1 papers
- GLYCAM1 (glycosylation dependent cell adhesion molecule 1 (pseudogene)): score 0.30; CTD; 1 papers
